Rhinovirus B VP2
Homo sapiens, Enrichr library Virus-Host PPI P-HIPSTer 2020

Set type: human proteins that interact, or are predicted to interact, with a virus or viral protein
Resource: http://phipster.org/

Genes (30):
APP, BAG3, C4BPA, CD101, CD46, CD55, CD8A, CSMD1, CSMD2, CSMD3, CSNK2A1, ELAVL1, FN1, GRB2, ICAM1, IGSF3, NPM1, SELP, SFN, SRC, STAT1, STAT3, SVEP1, TIMD4, YWHAB,
YWHAE, YWHAG, YWHAH, YWHAQ, YWHAZ
